Disease: polycystic kidney disease 8
Species: Mus musculus
Database: Alliance of Genome Resources disease annotations
Description: An autosomal dominant polycystic kidney disease that is characterized by enlarged kidneys, arterial hypertension, and kidney failure and that has material basis in heterozygous mutation in the NEK8 gene on chromosome 17q11.
Identifier: DOID:0051081
Synonyms: PKD8
Parent terms: is a autosomal dominant polycystic kidney disease
Evidence codes: IEA electronic annotation

Associated genes (1):
- Nek8 (NIMA (never in mitosis gene a)-related expressed kinase 8): implicated via orthology, IEA based on NEK8 (Hsa)
